esophageal atresia
Mus musculus, Alliance of Genome Resources disease annotations

Congenital abnormality characterized by the lack of full development of the ESOPHAGUS that commonly occurs with TRACHEOESOPHAGEAL FISTULA. Symptoms include excessive SALIVATION; GAGGING; CYANOSIS; and DYSPNEA.

Identifier: DOID:10485
Synonyms: congenital atresia of esophagus; congenital imperforate esophagus; Esophageal Atresias; imperforate esophagus; oesophageal atresia
Parent terms: is a esophageal disease; is a Digestive System Abnormalities
Child terms with annotated genes: esophageal atresia/tracheoesophageal fistula (5); syndromic microphthalmia 3 (1)
Evidence codes: IEA electronic annotation

Associated genes (5):
- Gstm1 (glutathione S-transferase, mu 1): implicated via orthology, IEA based on GSTM1 (Hsa)
- Gstm6 (glutathione S-transferase, mu 6): implicated via orthology, IEA based on GSTM1 (Hsa)
- Gstm2 (glutathione S-transferase, mu 2): implicated via orthology, IEA based on GSTM1 (Hsa)
- Eftud2 (elongation factor Tu GTP binding domain containing 2): implicated via orthology, IEA based on EFTUD2 (Hsa)
- Gstm3 (glutathione S-transferase, mu 3): implicated via orthology, IEA based on GSTM1 (Hsa)

Further genes annotated to more specific terms (6):
Sox2, Gli2, Ctnna3, Hnf1b, Shh, Nog
